Organism: Mus musculus
Source: miEAA, NPInter mature

microRNAs (2):
mmu-miR-135a-1-3p, mmu-miR-338-3p

microRNA set: Tmem43
